negative regulation of platelet activation
Homo sapiens, miEAA, miRPathDB GO Biological process mature

microRNAs (2):
- hsa-miR-143-3p
- hsa-miR-29b-3p
